p53 binding
Sus scrofa, Gene Ontology annotations

Binding to one of the p53 family of proteins.

Identifier: GO:0002039
Parent terms: is a protein binding
Aspect: molecular function
Evidence codes: IBA biological aspect of ancestor; IEA electronic annotation; ISS sequence or structural similarity

Genes annotated directly (3):
- PSME3 (proteasome activator subunit 3): enables, IEA; ISS
- TAF3 (TATA-box binding protein associated factor 3): enables, IBA; IEA
- TP53BP2 (tumor protein p53 binding protein 2): enables, IEA; IBA

Genes annotated directly: enables, IEA (48):
- CHD8 (chromodomain helicase DNA binding protein 8)
- SETD7 (SET domain containing 7, histone lysine methyltransferase)
- TEP1 (telomerase associated protein 1)
- USP10 (ubiquitin specific peptidase 10)
- BRD7 (bromodomain containing 7)
- AXIN1 (axin 1)
- EHMT2 (euchromatic histone lysine methyltransferase 2)
- HTT (huntingtin)
- RNF125 (ring finger protein 125)
- PLK3 (polo like kinase 3)
- MSX1 (msh homeobox 1)
- BLM (BLM RecQ like helicase)
- RNF34 (ring finger protein 34)
- TRIM24 (tripartite motif containing 24)
- SMARCB1 (SWI/SNF related, matrix associated, actin dependent regulator of chromatin, subfamily b, member 1)
- SMYD2 (SET and MYND domain containing 2)
- TP53RK (TP53 regulating kinase)
- TP73 (tumor protein p73)
- PPP1R13B (protein phosphatase 1 regulatory subunit 13B)
- KDM1A (lysine demethylase 1A)
- MAPKAPK5 (MAPK activated protein kinase 5)
- TP53BP1 (tumor protein p53 binding protein 1)
- TRIM29 (tripartite motif containing 29)
- NOP53 (NOP53 ribosome biogenesis factor)
- NTRK3 (neurotrophic receptor tyrosine kinase 3)
- GATA1 (GATA binding protein 1)
- RFWD3 (ring finger and WD repeat domain 3)
- TP63 (tumor protein p63)
- HIF1A (hypoxia inducible factor 1 subunit alpha)
- SMARCA4 (SWI/SNF related, matrix associated, actin dependent regulator of chromatin, subfamily a, member 4)
- MUL1 (mitochondrial E3 ubiquitin protein ligase 1)
- USP7 (ubiquitin specific peptidase 7)
- EP300 (E1A binding protein p300)
- PTTG1IP (PTTG1 interacting protein)
- BRD4 (bromodomain containing 4)
- STK11 (serine/threonine kinase 11)
- POU4F2 (POU class 4 homeobox 2)
- MDM2 (MDM2 proto-oncogene)
- TAF9 (TATA-box binding protein associated factor 9)
- DAXX (death domain associated protein)
- CREBBP (CREB binding protein)
- EHMT1 (euchromatic histone lysine methyltransferase 1)
- CDKN2AIP (CDKN2A interacting protein)
- DUSP26 (dual specificity phosphatase 26)
- NUAK1 (NUAK family kinase 1)
- BRCA1 (BRCA1 DNA repair associated)
- HSPD1 (heat shock protein family D (Hsp60) member 1)
- RNF20 (ring finger protein 20)
